Transcription factor: TRPS1 (transcriptional repressor GATA binding 1)
Species: Homo sapiens
Database: ChEA3 tissue library, osteoblast
Content: genes co-expressed with the factor in samples of this tissue

Co-expressed genes (300):
AC016549.1, PIAS2, RTL1, TBCAP2, RPL36AP48, UHRF2P1, MRPL37P1, OR7E13P, FAM204CP, SRMP2, RP11-274J7.3, BLID, GPR22, DPYSL2, AP004289.2, INSR, RP11-5N19.3, SNX2P2, RP11-108A14.2, PRR13P1, RP11-397P13.6, HLA-DPB2, PSMD10P1, KCNJ13, OR7E2P,
ATL3, ZNF460, NBAS, CCDC7, TAS2R9, OMG, POU5F1P5, RP11-157K17.5, RP11-666A8.11, SPATA31G1, RP11-410C4.2, GPR137C, HLA-Z, RP1-102G20.4, STON2, H4C2, H2AC15, RP11-454F8.2, H2AC20, RP4-777G9.1, ELOBP4, RP11-176H8.1, SMG1P1, MARK2P8, RP13-461N9.2,
H4C5, RAB37, AC007327.6, CTB-159G17.4, RP11-631M6.3, ILF2P1, RP11-81B10.2, ZBTB20, HSBP1P1, VNN3P, H4C4, DYNC2H1, TRAJ5, AC005086.3, RP11-272L13.4, SNRPGP18, RP11-351O1.4, HAPSTR1, AC074375.1, CTD-2008O4.1, RP11-420B22.2, HSPD1P11, SHOC1, RP3-453I5.2, APOBEC4,
PCNAP1, RP11-277I20.2, KRT18P31, RP11-3K24.3, PHB1P2, GDAP2, IL7, KANSL1L, PLCG2, ZNF442, H4C6, PCDHGB8P, KRT8P44, RP11-272L13.2, RPL17P17, CHCHD4P5, H4C16, CDHR5, RIMBP3C, RPS16P5, LRIG2, DAOA, ERVFRD-1, RP11-307N16.6, H1-4,
TNRC6B, CTB-20D2.1, AC003989.4, NEK10, PTEN, ANKRD30BL, SLC25A47P1, CATSPERT, RP11-453N18.1, COX6CP15, APLF, TCP11L2, RP4-728D4.3, CSPG4P11, H2BC3, AC004945.1, MTRNR2L10, RALGAPA1P1, AC000367.1, SMG1P3, BMS1P22, NFU1P2, OR52D1, TBL1XR1, TRAPPC2P2,
RPL9P16, DIP2C-AS1, RPS20P20, H2AC21, HIPK3, MTRNR2L8, RP11-8L18.3, B3GAT1, CCDC171, RPL3P6, MTRNR2L1, RAB5CP1, PCDHGB9P, RP11-124L9.1, CFL1P3, KLHL24, RP1-34B20.21, GPR18, RP11-2J18.1, AP000769.1, RPL18P10, ANKRD36B, RP11-329J18.4, GS1-115G20.2, RP11-225N10.3,
RP11-420K10.1, LARP4P, AIMP1P1, ZNF805, RP11-201O14.1, IGHV2-5, RP11-170N16.2, RPS20P15, POU5F2, H1-5, AC005042.2, RP1-261D10.1, TMEM14EP, KATNBL1P2, BRWD1, RPS3AP42, AP000857.2, RP11-320P11.1, IGKV1-5, PM20D1, TIGD1, TAS1R3, AC019070.1, RP11-9J18.1, ANKRD36C,
EVI2A, USP3, RP3-520B18.1, EML2, SLC1A6, KLHL11, OR3D1P, SUMO2P14, LHFPL5, RPS26P5, TRIM17, AC083875.2, TAS2R8, H2AC7, AC004076.9, FMO3, RYKP1, H4C3, RP11-393I2.2, GCSAML, CTD-2342N23.2, DNM1P47, TOR1AIP2, RP11-532F6.2, RP11-98J23.1,
RELL1, RP11-1264N5.1, RP11-506H20.2, TTC34, ENO1P3, RP11-21M7.2, FNIP1, RP11-680G24.4, ZNF557, RP11-384L8.2, DNAJC19P8, LRBA, FOXP1, DUTP7, COX6CP14, RP11-1J11.1, VPS13C, WDR86, RP11-687F6.4, ZNF451, RP11-505P4.5, CEP350, BIRC6, CSNK1A1, RP11-71C5.2,
ZNF490, ZBED6, DELEC1, MAPK9, RP11-525G12.1, RP1-168P16.3, YBX1P3, LINGO3, CTD-2375G15.1, RPL26P9, MTRNR2L13, AL358113.1, RP11-20L24.1, NDUFA9P1, TAS2R30, EIF4E2P1, MKRN5P, KRT18P12, KIAA0825, H2AC4, SMIM5, RP5-916O11.3, OFD1P17, H2AC12, CTC-527H23.1,
ZNF141, KRT8P46, KRT18P60, H2BC4, ANGPTL3, IPO8P1, RP11-767L7.1, AC093084.1, ZNF717, NXNL2, RP11-317B17.4, RP11-16E23.4, RP11-484L7.2, ZNF808, RP1-27C22.1, BICC1, MAGI2, BMS1P7, RNF169, RC3H1, ATP8A2P2, CLDN20, RBM15, RP11-144O23.22, STXBP5,
RP3-509L4.3, AMFR, AP3B2, RP11-174F8.1, CTD-2381F24.1, ZNF264, ETF1P2, RP11-680L20.1, CCDC144CP, USH2A, ZNF121, RSU1P3, CTD-2339M3.1, TATDN1P1, CFI, RP11-17G11.1, KCND2, RP11-673D15.7, ERBIN, ANKRD36, H2BC13, RP11-54P19.1, MTSS1, BTBD18, H2AC19
